Organism: Homo sapiens
Source: ChEA3 tissue library, liver
Content: genes co-expressed with the factor in samples of this tissue

Co-expressed genes (300):
POLI, ZNF663P, ZNF160, RP5-981L23.2, ZNF204P, TIA1, ZNF558, COL4A5, MAGED4B, COL4A6, ZNF177, CDRT4, NPHP3, PRPF39, PRSS46P, MANBA, ZNF211, ZNF224, YTHDC1, SMARCA1, CNKSR1, FLRT3, OFD1, CTPS2, CAPRIN2,
RGPD6, TBC1D3K, RBM6, PARP6, MAGED1, TUT4, ZNF83, AFDN, DCAF5, VANGL2, GOLGA6L4, ZNF44, MSANTD2, ANAPC4, NRDC, PLEKHH1, ZNF391, SALL4, SEMA6D, IGF2BP2, ZBTB40, RBM5, ZNF223, DSC2, FYRD1,
ZNF248, PDCL3P4, LAMA1, SRSF11, ZNF419, ZNF761, KRTDAP, TMEM50B, MYSM1, CPT1B, EBF4, RP11-114H24.2, IHH, CEP95, SLC25A36, NT5C2, SEC31A, ZNF614, TTC17, SUPT7L, AFP, AP1G2, MERTK, SOS1, ZNF415,
RP11-420K14.1, CRELD1, ASXL1, RFX6, CEACAM19, EDA2R, RBM39, OVOL2, HOOK3, HNRNPA1P27, OCLN, FOXJ3, AK4, S100A13, MORF4L2, VN1R51P, PRSS45P, MALT1, ZNF626, GOLGA8A, RP11-642E20.3, AP1G1, ZNF561, APOOP4, ZMYM3,
OTX2, FLRT2, STX16, FAM9A, F11R, SLC1A3, ZNF840P, ESRP1, WDR27, HSP90B1, DRAXINP1, RBPJ, RAB17, OCRL, ZNF432, ZSCAN4, ZC3H7A, OSBPL2, LCN9, SCMH1, MFSD8, ABCD4, CH17-258A22.4, CXCL17, SSXP10,
RP11-417L14.1, CCNL2, SYTL5, LIG4, REEP1, TDRP, NEDD4L, PWWP3B, ZNF195, IKZF4, PKDCC, MIER3, LGI4, SPINT1, ZNF607, SPINK1, ZNF827, PDIA3, ZNF266, ZNF682, SORCS3, ZNF189, CTD-2331H12.5, ZNF117, HNRNPDL,
HSPA5, MOV10, ZFP2, ZNF10, WASH6P, PDIA6, RAB5B, BEX4, RAB15, NINL, NKTR, GAS2L1P2, DPY19L3, PGM3, DYNC1LI2, MAGED2, TNFRSF10B, GOLGA8B, ALG13, HNRNPA1P64, NPEPPS, DOCK3, MS4A18, PRSS50, NR6A1,
CASK, CAPN12, CLDN18, WSB1, SLC35E2B, TTLL2, MYO3A, ERP44, BIRC2, PAPSS1, ZNF547, RCBTB1, MST1, RPRM, TBC1D3L, ZNF329, PTPRM, KLHL31, TSPYL2, PDIA4, GPC3, FNBP4, AC226119.4, OR8Q1P, PPP4R3A,
TSC1, ZNF75D, KANSL3, ZNF667, UBE2Q2, GGT3P, KDM5B, NSUN7, MOSPD1, SH3RF2, GRIP1, LMBR1L, WDR59, VSTM5, CENATAC, MIA-RAB4B, TFCP2L1, ENTPD4, TBL1X, GGTLC5P, HIF3A, ATP9A, OOSP2, ALOX15B, POFUT2,
PHF8, ZNF615, NAPB, COG6, FAM193B, ZNF606, GSTA2, SKP2, MYRFL, CAMK2D, RTL9, EGFL8, ZNF514, DNASE1, IST1, GPBP1, GJA1, CENPT, ZNF875, WASH2P, HERC2P9, VWA2, EFNB2, PI4KAP2, ZNF133,
PGF, GOLGA6L9, MAST2, ZNF202, ZNF711, IGSF3, HNRNPH3, H2AP, IGDCC4, OLFML3, ZNF525, CDKL5, DNAJB11, SESN3, ARMCX3, XXBAC-BPG111L9.8, ZNF671, CLSTN3, TMEM41B, MIS12, C5, SEMA6A, BCORL1, CH17-248H7.2, SLC9A6,
ABO, HERPUD1, B4GALT4, SRC, ZDHHC7, GREB1L, WDR6, C1orf116, FOXA1, THOC1, COL27A1, USP53, SH3YL1, NAALAD2, KPNA3, SUCO, UNC93A, ZNF502, SCARB2, TCAF1, ZFP28, JADE3, CDK5RAP3, ATP7B, NTN5

Transcription factor: ZNF334 (zinc finger protein 334)
